Organism: Gallus gallus
Source: Gene Ontology annotations
Aspect: biological process
Evidence codes: IMP mutant phenotype

Genes annotated directly (1):
- MMP2 (matrix metallopeptidase 2): involved in, IMP (occurs in mesenchymal stem cell) PMID:17604018

Further genes annotated to more specific terms (15):
- ADAMTS12 (ADAM metallopeptidase with thrombospondin type 1 motif 12)
- ADAMTS7 (ADAM metallopeptidase with thrombospondin type 1 motif 7)
- CHADL (chondroadherin-like)
- EFEMP1 (EGF containing fibulin like extracellular matrix protein 1)
- GDF5 (growth differentiation factor 5)
- GREM1 (gremlin 1, DAN family BMP antagonist)
- IHH (indian hedgehog)
- NKX3-2 (NK3 homeobox 2)
- PTHLH (parathyroid hormone like hormone)
- PTPN11 (protein tyrosine phosphatase non-receptor type 11)
- RFLNA (refilin A)
- RFLNB (refilin B)
- SMAD6 (SMAD family member 6)
- WISP1 (WNT1 inducible signaling pathway protein 1)
- WNT9A (Wnt family member 9A)

GO term: negative regulation of cartilage development
Any process that decreases the rate, frequency, or extent of cartilage development, the process whose specific outcome is the progression of the cartilage over time, from its formation to the mature structure. Cartilage is a connective tissue dominated by extracellular matrix containing collagen type II and large amounts of proteoglycan, particularly chondroitin sulfate.
Identifier: GO:0061037
Parent terms: is a negative regulation of developmental process; is a negative regulation of multicellular organismal process; is a regulation of cartilage development
Regulates: negatively regulates cartilage development
Child terms with annotated genes: negative regulation of chondrocyte differentiation (15)
